Organism: Homo sapiens
Source: DISEASES (Jensen lab), knowledge channel; confidence from 1 to 5

Genes annotated directly (1):
- FKTN (fukutin): confidence 5, MedlinePlus

Term: muscular dystrophy-dystroglycanopathy
A congenital muscular dystrophy characterized by muscular dystrophy resulting from defective glycosylation of dystroglycan.
Identifier: DOID:0112374
Synonyms: CMD due to dystroglycanopathy; congenital muscular dystrophy due to dystroglycanopathy; MDDG
Parent terms: is a congenital muscular dystrophy
Child terms with annotated genes: congenital muscular dystrophy-dystroglycanopathy type A (1)
